Organism: Homo sapiens
Source: DisGeNET, all sources
Class: Disease or Syndrome

Score 0.3 or more (4):
- SIX1 (SIX homeobox 1)
- EYA1 (EYA transcriptional coactivator and phosphatase 1)
- SIX5 (SIX homeobox 5)
- TFAP2A (transcription factor AP-2 alpha)

Score below 0.1, mostly text-mined (10):
CDCA8, AFP, DACH1, EYA4, EYA2, NDUFB9, OTX2, SALL1, RBCK1, SHARPIN

Disease: Branchio-Oto-Renal Syndrome
UMLS: C0265234
